microRNA set: Diabetic Angiopathies
Species: Homo sapiens
Database: miEAA, miRWalk Diseases mature

microRNAs (1):
- hsa-miR-126-3p
